LysM iModulon
Sulfolobus acidocaldarius DSM 639, iModulonDB, dataset modulome

Regulator: LysM
Function: Lysine biosynthesis
Category: Amino Acid & Nucleotide Biosynthesis
Overlap with the known regulon: precision 40%, recall 57%
Method: independent component analysis of an RNA expression compendium
Expression variance explained: 0.85%

Member genes:
- leuD (SACI_RS01230): 3-isopropylmalate dehydratase small subunit [Amino acid transport and metabolism]
- leuC (SACI_RS01235): 3-isopropylmalate dehydratase large subunit [Amino acid transport and metabolism]
- lysW (SACI_RS03600): Alpha-aminoadipate/glutamate carrier protein LysW [Amino acid transport and metabolism]
- lysX (SACI_RS03605): Alpha-aminoadipate--LysW ligase LysX [Coenzyme transport and metabolism]
- lysJ (SACI_RS03610): [LysW]-aminoadipate semialdehyde/glutamate semialdehyde transaminase [Amino acid transport and metabolism]
- lysK (SACI_RS03615): [LysW]-lysine/[LysW]-ornithine hydrolase [Amino acid transport and metabolism]
- Saci_1028 (SACI_RS04910): acetyl ornithine aminotransferase family protein [Amino acid transport and metabolism]
- SaHCS (SACI_RS06235): homocitrate synthase [Amino acid transport and metabolism]
- Saci_2071 (SACI_RS11900): hypothetical protein
- yveA (SACI_RS10580): APC family permease [Amino acid transport and metabolism]
